Organism: Homo sapiens
Source: DSigDB
Evidence: ChEMBL activity

Targets (4):
- F2RL1 (F2R like trypsin receptor 1)
- SOD1 (superoxide dismutase 1)
- EHMT2 (euchromatic histone lysine methyltransferase 2): Potency 2667.9 nM
- FEN1 (flap structure-specific endonuclease 1): Potency 23778.1 nM

Compound: doxycycline
